Structure: XXXL
Species: Caenorhabditis elegans
Database: Alliance of Genome Resources curated wild-type expression
Description: Embryonic head hypodermal cell
Identifier: WBbt:0004581
Parent terms: is a XXX cell; part of anterior ganglion (post)

Genes expressed here (20):
- daf-5 (Ski protein homolog): (Nematoda Life Stage, in situ reporter) PMID:14681186
- daf-2 (Insulin-like receptor subunit beta;Protein kinase domain-containing protein;receptor protein-tyrosine kinase): (all stages Ce, expression assay) PMID:36284093; (Nematoda Life Stage, immunohistochemistry) PMID:22123849; 1 more
- daf-9 (3-ketosteroid oxygenase;Cytochrome P450): (Nematoda Life Stage, in situ reporter) PMID:18854588; (Nematoda Life Stage, in situ reporter) PMID:15084462
- nlp-15 (Neuropeptide-Like Protein): (Nematoda Life Stage, in situ reporter) PMID:33037050
- eakr-1 (SPX domain-containing protein): (Nematoda Life Stage, in situ reporter) PMID:33037050
- ncr-1 (NPC intracellular cholesterol transporter 1 homolog 1): (Nematoda Life Stage, in situ reporter) PMID:15509773
- asp-9 (Peptidase A1 domain-containing protein): (Nematoda Life Stage, in situ reporter) PMID:33037050
- eak-4 (Protein eak-4): (Nematoda Life Stage, in situ reporter) PMID:16839187
- dhs-17 (Retinol dehydrogenase 14): (Nematoda Life Stage, in situ reporter) PMID:33037050
- asic-1 (Degenerin-like protein asic-1): (Nematoda Life Stage, in situ reporter) PMID:33037050
- C06A1.3 (Putative serine/threonine-protein phosphatase C06A1.3): (Nematoda Life Stage, in situ reporter) PMID:33037050
- tat-3 (Phospholipid-transporting ATPase): (adult Ce, in situ reporter) PMID:18831765
- ncr-2 (NPC intracellular cholesterol transporter 1 homolog 2): (Nematoda Life Stage, in situ reporter) PMID:15509773
- B0034.5 (G-protein coupled receptors family 1 profile domain-containing protein): (Nematoda Life Stage, in situ reporter) PMID:33037050
- hsd-1 (3beta-hydroxysteroid dehydrogenase/Delta(5)-Delta(4) isomerase 1): (Nematoda Life Stage, in situ reporter) PMID:18495818
- eak-6 (Tyrosine-protein phosphatase non-receptor type eak-6): (Nematoda Life Stage, in situ reporter) PMID:16839187
- eak-3 (Enhancer of AKt-1 null): (Nematoda Life Stage, in situ reporter) PMID:18241854
- eak-7 (MTOR-associated protein MEAK7): (Nematoda Life Stage, in situ reporter) PMID:20620993
- F52E1.5 (Chondroitin proteoglycan 3): (Nematoda Life Stage, in situ reporter) PMID:33037050
- sdf-9 (Protein sdf-9): (Nematoda Life Stage, in situ reporter) PMID:16839187
